Organism: Canis lupus familiaris
Source: Gene Ontology annotations
Aspect: biological process
Evidence codes: IEA electronic annotation

Genes annotated directly (3):
- BATF (basic leucine zipper ATF-like transcription factor): involved in, IEA
- ENTPD7 (ectonucleoside triphosphate diphosphohydrolase 7): involved in, IEA
- NFKBIZ (NFKB inhibitor zeta): involved in, IEA

Further genes annotated to more specific terms (3):
- A0A8I3Q4C9
- IL6 (interleukin 6)
- LY9 (lymphocyte antigen 9)

GO term: T-helper 17 cell differentiation
The process in which a relatively unspecialized T cell acquires the specialized features of a T-helper 17 (Th17) cell. A Th17 cell is a CD4-positive, alpha-beta T cell with the phenotype RORgamma-t-positive that produces IL-17.
Identifier: GO:0072539
Parent terms: is a alpha-beta T cell activation involved in immune response; is a T cell differentiation involved in immune response; is a T-helper cell differentiation; part of T-helper 17 type immune response
Child terms with annotated genes: T-helper 17 cell lineage commitment (4)
